# positive regulation of transforming growth factor beta receptor signaling pathway

Organism: Canis lupus familiaris
Source: Gene Ontology annotations
Aspect: biological process
Evidence codes: IBA biological aspect of ancestor; IEA electronic annotation

Any process that activates or increases the frequency, rate or extent of TGF-beta receptor signaling pathway activity.

Genes annotated directly (1):
- RNF111 (ring finger protein 111): involved in, IBA

Genes annotated directly: involved in, IEA (14):
- NRROS (negative regulator of reactive oxygen species)
- CDKN2B (cyclin dependent kinase inhibitor 2B)
- FERMT1 (FERM domain containing kindlin 1)
- TSC22D1 (TSC22 domain family member 1)
- EP300 (E1A binding protein p300)
- CITED2 (Cbp/p300 interacting transactivator with Glu/Asp rich carboxy-terminal domain 2)
- SMAD4 (SMAD family member 4)
- HIPK2 (homeodomain interacting protein kinase 2)
- MEN1 (menin 1)
- CREBBP (CREB binding protein)
- ING2 (inhibitor of growth family member 2)
- THBS1 (thrombospondin 1)
- MYOCD (myocardin)
- STK11 (serine/threonine kinase 11)

Genes annotated directly: involved in, IBA; IEA (4):
- A0A8I3P1R1
- FLCN (folliculin)
- LOC119877302 (syntenin-1)
- LRG1 (leucine rich alpha-2-glycoprotein 1)

Identifier: GO:0030511
Synonyms: positive regulation of TGF-beta receptor signaling pathway; positive regulation of TGFbeta receptor signaling pathway; positive regulation of transforming growth factor beta receptor signalling pathway; up regulation of transforming growth factor beta receptor signaling pathway; up-regulation of transforming growth factor beta receptor signaling pathway; upregulation of transforming growth factor beta receptor signaling pathway
Parent terms: is a regulation of transforming growth factor beta receptor signaling pathway; is a positive regulation of transmembrane receptor protein serine/threonine kinase signaling pathway; is a positive regulation of cellular response to transforming growth factor beta stimulus
Regulates: positively regulates transforming growth factor beta receptor signaling pathway
